Organism: Aspergillus nidulans FGSC A4
Source: Gene Ontology annotations
Aspect: molecular function
Evidence codes: IBA biological aspect of ancestor; IEA electronic annotation

Genes annotated directly (2):
- ANIA_05348 (fatty acyl-CoA reductase): enables, IBA; IEA
- ANIA_06432 (uncharacterized protein): enables, IBA; IEA

GO term: alcohol-forming very long-chain fatty acyl-CoA reductase (NADP+) activity
Catalysis of the reaction: a very long-chain fatty acyl-CoA + 2 NADPH + 2 H+ = a very long-chain primary fatty alcohol + 2 NADP+ + CoA.
Identifier: GO:0080019
Synonyms: fatty acyl CoA reductase (alcohol-forming) activity; fatty acyl-CoA reductase (alcohol-forming) activity
Parent terms: is a oxidoreductase activity, acting on the aldehyde or oxo group of donors, NAD or NADP as acceptor
